Organism: Xenopus laevis
Source: Xenbase phenotype annotations

Genes whose perturbation gives this phenotype (8):
- cfap298.S (cilia and flagella associated protein 298 S homeolog): morpholino injection PMID:26904945
- cfap298.L (cilia and flagella associated protein 298 L homeolog): morpholino injection PMID:26904945
- nphp4.2.L (nephronophthisis 4, gene 2 L homeolog): morpholino injection PMID:26644512
- htt.L (huntingtin L homeolog): morpholino injection PMID:26192473
- daam1.L (dishevelled associated activator of morphogenesis 1 L homeolog): morpholino injection PMID:26644512
- htt.S (huntingtin S homeolog): morpholino injection PMID:26192473
- daam1.S (dishevelled associated activator of morphogenesis 1 S homeolog): morpholino injection PMID:26644512
- intu.S (inturned planar cell polarity protein S homeolog): morpholino injection PMID:26644512

Phenotype: obsolete decreased cilium motility in ciliated epidermal cell
Identifier: XPO:0133501
